Organism: Homo sapiens
Source: Enrichr library Cancer Cell Line Encyclopedia
Set type: genes highly expressed in a cancer cell line relative to other lines
Resource: https://portals.broadinstitute.org/ccle/home

Genes (238):
CSMD3, LOC100507568, LRRTM4, CEP112, ARHGAP28, LGI1, FRG2C, CHRNA3, OLFM3, BRINP3, ZNF385D, RERGL, ZIC1, LRRN3, POU1F1, RRP15, LOC338758, LOC100507033, AXIN2, SYPL2, MYOT, OR3A1, SEC14L5, DLX6, CADM2,
EPHA3, MT3, CDO1, LOC100505942, MSH4, RPRML, ROBO2, CCDC160, RGS22, ANAPC10, FAM171B, KCNC2, MEOX2, ETNPPL, SMR3B, LOC647107, FAM133A, BATF2, FOXP2, FGF10, LHX4, ZFPM2, ZFHX4, CHODL, RBPMS2,
DBNDD1, LOC728052, MYO3B, KLHL41, NR5A2, GLB1L3, HGF, GNAL, IL17RD, OTX1, LOC645722, DCDC1, DLX5, LOC100507634, SIRT4, LHX8, GABRB1, SLC38A11, LOC100507194, AGTR1, MPPED2, OTX2, AMDHD1, KERA, SLC20A2,
CYP26A1, PCDH18, LOC286178, GLI4, TERT, CYP2C8, ABHD1, ARMC12, OR3A2, ZC2HC1C, FAM9C, TFAP2D, ANKRD46, LOC646168, WDR97, FGF20, RCOR2, CDH10, IFT70A, VESTAR, CHST13, PRRX1, VWF, DACT1, HCN1,
LIX1, CSRNP3, COL21A1, LOC100132356, RSPO2, DRD5, FAT4, MMRN1, MIR1915HG, SAGE1, PTPRD, RERG, HDAC9, RGN, MYLK4, LOC100507594, TMPRSS15, USP51, CFAP69, CYP1B1-AS1, PRKG1, PACRG, WIF1, NTS, HCG4B,
DYNC1I1, CCDC8, EOMES, EPHA7, LINC00314, PHF6, LAMA2, LOC100507186, RND2, RSPH9, SERPINI1, LOC100192378, CALCRL, CFAP418, MYF5, MYF6, GLI1, GPC3, CCDC39, NEURL2, RGS2, CAPZA3, LOC100505985, MRPS30, SKIDA1,
ZIC4, RGS1, NAA40, ADAMTS19, CES4A, LOC728024, SALL4, DDHD2, HOXD1, SCN2A, NSD3, LOC285084, ZPLD1, RTTN, HAND2-AS1, RHPN1-AS1, CIRBP-AS1, LINC00327, FGF8, LINC01549, ARMCX4, ASB4, PCDH9, HMGCLL1, SEMA3D,
SPATA2L, CA11, AGBL2, DACH2, ZDHHC15, FGFBP3, ZNF503-AS2, CDNF, GCG, CLEC1A, LOC728613, JPH3, LOC641365, LAMC3, LOC100652972, ADAMTS20, SLC30A8, LINC01816, SLC25A21, PIK3C2G, DKK2, STK32C, FGF11, IQCH, SP5,
KCND2, LOC100507493, PARP16, LINC00290, SLITRK3, GABRA2, CRB1, HOXD11, FREM2, FBXW4, SPAG6, LOC100507461, RANBP3L, PLCZ1, DNM3OS, LOC441204, LOC401068, VENTXP1, SNX31, RBM20, NOX3, IGDCC3, SPATA6, LOC100505592, AAGAB,
RNF212, LOC641364, CUBN, ADGRA1, HAND2, CALHM4, FRA10AC1, DKK4, PAQR9, ZFR, ZSWIM2, CWF19L2, LOC100505880

Gene list: NCIH1581 LUNG
